PMC2752847 F1
Homo sapiens, Enrichr library PFOCR Pathways 2023

Study: PMC2752847
Set type: genes read from a pathway figure of a published paper
Resource: https://pfocr.wikipathways.org/

Genes (9):
- IFNE (interferon epsilon)
- IRAK4 (interleukin 1 receptor associated kinase 4)
- IRF3 (interferon regulatory factor 3)
- IRF7 (interferon regulatory factor 7)
- MAVS (mitochondrial antiviral signaling protein)
- PDC (phosducin)
- TLR1 (toll like receptor 1)
- TLR2 (toll like receptor 2)
- TLR7 (toll like receptor 7)
